SNX5 (Homo sapiens): relations recorded in MSigDB transcription factor motif sets

SNX5 has its expression controlled by ARNT; HIF1A; MAX; MYC; YY1.